Organism: Arabidopsis thaliana
Source: Gene Ontology annotations
Aspect: molecular function
Evidence codes: IDA direct assay

Genes annotated directly (1):
- PP2-A1 (phloem protein 2-A1): enables, IDA PMID:20442276

GO term: proteoglycan binding
Binding to a proteoglycan, any glycoprotein in which the carbohydrate units are glycosaminoglycans.
Identifier: GO:0043394
Parent terms: is a protein binding; is a carbohydrate derivative binding
